# ZNF420 (zinc finger protein 420)

Organism: Homo sapiens
Source: ChEA3 tissue library, lymphatic
Content: genes co-expressed with the factor in samples of this tissue

Co-expressed genes (300):
PACRGL, NSMCE2, RMI1, CDKAL1, ZNF45, RMC1, ZNF235, ASTE1, ZNF654, PTPRZ1, TRPM7, KCTD6, ANKRD27, TAF9BP1, GPR22, DLGAP3, DOK6, SLC25A40, WDSUB1, MIER1, MRPS10, ALG11, GABRA2, HEATR5B, OR4A14P,
EIF4A1P5, MTM1, RNF6, FANCB, BIVM, HYLS1, SCFD1, ZNF614, SCAPER, RBBP5, CYP51A1P2, ZNF225, PTGES3P1, RFX3, ZNF136, KIAA0825, OTULINL, HSF2, ADGRF3, VRK2, PDIK1L, ACTBP11, MAT2B, COG6, CTD-2026D20.3,
ZNF540, ELAVL2, GEMIN2, TFF2, VPS50, RGPD8, MMS22L, LIN9, KBTBD7, RPA1, TBC1D7, SLC10A7, ERCC6, SUPT20H, NUP155, RNF138, TBC1D22B, IMPACT, MED23, CH17-12M21.1, ELMOD1, DYM, ELP1, C10orf67, FBXO42,
NEXMIF, DROSHA, MEI1, TMEM234, QNG1, POFUT3, H4C12, ATP6AP2, EFCAB7, AC007256.5, ZNF227, SLC30A8, NUP62CL, ZNF140, CNTLN, H2BP1, VWA2, ATAD5, TOR1AIP1, ANKRD26, CTD-2192J16.17, CNGA1, EXOC2, BAG4, PCDHB11,
ZNF829, ZZZ3, RP11-762H8.2, CENPK, MCOLN3, R3HCC1L, EIF2B4, SLFN12L, FUT8, ACYP1, RNF20, LATS1, DCLRE1C, RPSAP48, RNFT1, ZNF143, HSP90AA6P, ABHD13, SMG8, GALK2, PPP1R21, FZD3, MAP3K4, SERINC4, NDUFAB1P1,
PTCD3, CCDC178, TRIM60P19, RP1-130H16.18, KIFAP3, ZNF257, STAG3L4, MTCO1P22, ZNF461, TMEM106B, NEK9, ZNF615, DACH1, TBC1D32, CEP63, PSRC1, FRRS1, SYT14, ZNF283, CLNS1A, SPP2, ZNF451, AC009487.6, AASDH, VPS13A,
TDRD3, TMEM25, HAUS3, PKD2L1, YWHAZP4, PDZD7, SEZ6, EFNA3, PRIMPOL, ZNF649, PAPSS1, GIGYF2, SNAPC3, ZCCHC4, HOOK1, PSME1, MTCYBP32, ZKSCAN4, PHTF2, NUP133, MYNN, SCYL3, ITGB3BP, LDHAL6FP, THOC5,
ZFP30, RP11-20I23.1, RP11-583F2.1, EMBP1, ZNF599, SPTY2D1, SPSB4, NFYC, RNF8, HACD4, TRAPPC2, NAALADL1, INTS7, POU5F1P4, AC004980.9, TBP, ANKRD36B, PEX1, UBR2, ATP1B1P1, CDIN1, APOBEC2, SPDYE7P, TNNT1, SMIM18,
NAE1, PRAM1, HDAC8, P2RX4, KAT7, HYCC1, NUP107, ARHGEF6, USP39, TAMM41, ZNF460, CBLL1, AL021546.6, STX17, CEP78, U47924.6, SPTBN4, PRMT9, SPATA2P1, PRKG2, USP33, PYROXD2, CEP170P1, S100PBP, CCNE2,
RIMS3, IRAK1BP1, N4BP2L1, AD000671.6, TUBAP2, NCBP1, ZNF236, MREG, PRPH, STK26, RALGAPA1P1, ADAM3A, TBC1D31, ATF4P3, SRR, PPIL6, TECRP1, ZNF180, RAD54B, ZNF425, ZNF35, TRAPPC8, SLC26A7, CDH19, ATG7,
YWHAZP2, MS4A5, FSIP1, FDPSP2, ZBTB11, AC003002.6, CDC27, VWDE, KIT, METTL4, RP11-240E2.2, SACM1L, RP11-101E3.5, HELLS, SPATA33, PDE8B, HACE1, RUFY2, RP11-490K7.4, FUBP1, NAPEPLD, POLA2, ZDBF2, SSBP2, ACRV1,
CDKL1, STAMBP, RPS3AP34, AC096949.1, SPIN4, UBR1, REPS1, RP11-617J18.1, PRIM1, NUFIP1P1, MTATP6P26, BIVM-ERCC5, ZFAND4, SMYD3, TMEM18, HNRNPCP6, DPPA4, ZNF346, ETFDH, EEF1AKMT2, TDRKH, CD96, DCUN1D1, VPS33A, HCFC2
